Signature: Liver_Liao08_600genes
Species: Homo sapiens
Database: GeneSigDB
Description: Supplementary Table 1  Genes with higher expressions in T3 HCC samples (the T3 > T1 group) ND: No data
Tissue: Liver
Study organism: Human
Platform: affy_U133Plus2
Source paper: PMID 18504433, SuppTable11

Genes (571):
AC069281.1, AC090774.1, AC133561.1, AC140481.1, AC145207.1, ACTN4, ADAM33, ADAMTS5, ADSL, AEBP1, AGRN, AGTPBP1, AGTRAP, AKR1B10, ALDH18A1, ALDOA, ALPK3, AMMECR1, ANKRD10, ANKRD46, ANKRD52, ANXA2, AP1S2, ARFGAP1, ARFGEF3,
ARG2, ARHGAP4, ARHGEF1, ARHGEF2, ARID5B, ASAP1, ASNS, ASPH, ASRGL1, ATAD2, ATIC, ATP13A2, ATP2C1, ATXN2L, B3GALNT1, B3GAT3, B3GNT5, BAMBI, BARD1, BCAS4, BCAT1, BCL11A, BCORL1, BICDL1, BIRC5,
BMAL2, BOLA2, BOP1, BRD9, BUB1B, C14orf119, C18orf54, C6orf62, CA12, CABYR, CAPG, CAPN10, CARD8, CBFA2T2, CBX2, CBX5, CBX6, CCDC93, CCDC97, CCL28, CCNE1, CCNQ, CD109, CD24P4, CDC7,
CDCA7, CDCA7L, CDK13, CDKN1C, CENPM, CEP15, CEP164, CEP170B, CHD2, CHD7, CHFR, CHML, CHTF18, CIB2, CKAP4, CKMT1A, CLN6, CLTB, COL11A2, COL1A1, COL1A2, COLEC12, COX5B, CREB3L1, CSNK1E,
CSTPP1, CTHRC1, CTNNB1, CTNND2, CTSC, DBN1, DDHD1, DDIT4, DDOST, DDX25, DEAF1, DEF6, DENR, DGCR2, DGKH, DGKZ, DHRS13, DKK1, DLG5, DLGAP4, DMKN, DNAAF9, DNAJA4, DNAJC10, DNAJC6,
DNM1L, DPP3, DRC8, DTNA, DTNBP1, DTYMK, DUSP22, DUSP9, E2F1, ECT2, EEF1A2, EHD2, EIF4G3, EMC1, ENAH, ENO2, ESS2, EZH2, FABP5P11, FAM110A, FAM171B, FAM199X, FAM50A, FARP1, FBLIM1,
FBLN1, FBXO41, FBXW12, FERMT1, FHOD3, FIGN, FLCN, FLNA, FNDC3B, FOXM1, FOXO6, FOXQ1, FUS, FXYD3, G6PD, GABBR1, GAGE1, GAS2L3, GBP2, GCNT3, GDI1, GFUS, GLDN, GLS, GNAS,
GNG4, GNPDA1, GORAB, GPR107, GPRC5B, GPX8, GRAMD1A, GRK6, GTPBP1, GTSE1, GXYLT2, GYG1, HDAC1, HES4, HIC2, HIF1AN, HJURP, HKDC1, HLA-DQA1, HMGA1, HMGB3, HOXA5, HOXD8, HPS1, HPS3,
HRAS, HSPBAP1, HUNK, HYOU1, IFRD1, IGF2BP2, IGF2BP3, IGSF3, IKZF4, INTS8, IPPK, IRAK1, ITGA2, ITGAV, ITPR3, JMY, JRK, KCNH2, KCNQ1, KCTD2, KIAA0513, KIAA1958, KIF18B, KIF2A, KIFC2,
KLHL29, KRT23, LAMA5, LAMB1, LASP1, LIMK2, LLGL1, LRP11, LRPPRC, LUZP1, MACROD2, MAGEA1, MAGEA11, MAGED4, MALAT1, MAP1B, MAP2, MAP3K4, MAP4, MAP4K4, MAP7D2, MAPK13, MAPK3, MARS1, MBNL1,
MCAM, MCOLN3, MEAF6, MECOM, MEP1A, MICAL3, MICALL1, MIR210, MIR601, MIR939, MKNK1, MMD, MMP11, MMP12, MORC2, MPHOSPH9, MROH1, MRS2, MRTO4, MSANTD3, MSI2, MTCL1, MTHFD1L, MTHFD2, MTMR2,
MXD1, MYBL2, MYEF2, MYLIP, N4BP2L2, NACA, NAV3, NDE1, NDOR1, NDRG1, NEAT1, NEIL3, NEMP1, NETO2, NFIA, NFKBIB, NFXL1, NHSL3, NIBAN2, NICOL1, NLN, NOL3, NPAS2, NPNT, NQO1,
NRCAM, NRP1, NSD2, NSMAF, NUB1, NUDT14, NUF2, NUMBL, NUP43, NUPR1, OLA1, ORAI2, OTUD3, PACSIN2, PAFAH1B3, PAM, PAQR5, PCLAF, PCNX3, PCSK5, PDCD2, PDE4C, PDGFA, PDIA4, PDK1,
PDZK1IP1, PES1, PFKFB4, PGF, PHF19, PHF21A, PHPT1, PHYHIPL, PIDD1, PIGT, PKIB, PKM, PKP4, PLAG1, PLAGL1, PLBD2, PLCB1, PLD1, PLEKHG2, PLP2, PLXNA1, PLXNC1, PNKP, POLR3C, POMZP3,
POPDC3, POU2AF1, PPIL2, PPM1F, PPP1R9A, PRPF31, PRR11, PRRC2A, PRRC2B, PRXL2B, PSMC3IP, PTGES, PTGFRN, PTGR1, PTK2, PTMA, PTP4A3, PTPA, PTPN14, PTPRM, PUM2, PURB, PUSL1, PWWP2B, PYCR3,
RAB3GAP2, RABL6, RACK1, RAD54B, RAD54L, RAPGEF1, RAVER1, RBBP4, RBIS, RBM10, RCAN3, RCC2, REXO4, RHOBTB1, RHOQ, RNF115, RNF145, ROBO1, ROBO2, RP11-118B22.3, RP11-48B14.2, RP11-65G9.1, RP11-701H24.2, RP11-744N12.2, RP3-412A9.11,
RRAGD, RRAS, RRP12, RRP7A, RUVBL2, SAC3D1, SBNO1, SCAMP5, SCFD1, SCRIB, SEMA3C, SEMA3F, SEPTIN9, SERINC2, SERPINB1, SERPINE2, SERPINH1, SESTD1, SF3A2, SGSH, SH2B1, SHC1, SHKBP1, SLC16A7, SLC22A15,
SLC25A19, SLC25A24, SLC25A29, SLC25A36, SLC29A4, SLC2A1, SLC2A6, SLC36A1, SLC39A10, SLC39A4, SLC44A3, SLC45A4, SLC52A2, SLC60A2, SLC6A8, SLC75A1, SLC7A11, SLF2, SLFN13, SMARCE1, SMG5, SMOX, SMPD2, SNAP25, SNAPC4,
SNORD80, SNRNP48, SNRPA, SOAT1, SOCS7, SOHLH2, SORT1, SOX4, SOX9, SPAG4, SPINK1, SPINT1, SPON2, SPRING1, SPTBN1, SRPK2, SSBP2, SSBP4, ST14, STK39, STOX2, STRBP, SULT1C2, SURF2, SUSD4,
SYNCRIP, SZRD1, TACC3, TAF3, TBC1D13, TCF12, TCF3, TCIRG1, TDG, TEAD2, TECPR1, TFAP2C, TFPT, TGFB2, THEM4, THSD4, TKT, TMCC1, TMCO4, TMED9, TMEM165, TMEM200B, TMEM201, TMEM237, TMSB10,
TNIP2, TNPO1, TOB2, TOR1AIP2, TOX3, TPD52L2, TPM2, TRABD, TRAF5, TRAPPC4, TRIP10, TRIP13, TRPC1, TRPS1, TSHZ2, TSSC4, TTLL4, TTLL7, TUBB2A, TUFT1, TWIST1, UBAP2, UBAP2L, UBE2O, UBE2Q2,
UBE3C, UCHL1, UCP2, UPF3B, UPK3BL1, URB2, URI1, USP34, USP42, USP48, VANGL1, VCAN, VGLL4, VPS13C, VSIG10, VSIG10L, WDFY2, WDR5, WDR54, WFIKKN1, YARS1, Y_RNA, ZC3H3, ZC3HAV1, ZCCHC17,
ZCCHC7, ZDHHC24, ZFP41, ZIC2, ZMYM3, ZMYND19, ZNF226, ZNF239, ZNF292, ZNF302, ZNF432, ZNF532, ZNF618, ZNF704, ZNF721, ZNF765, ZNF777, ZNF783, ZNF789, ZNF827, ZNF83
